# Bell's palsy

Organism: Homo sapiens
Source: Enrichr library Rare Diseases AutoRIF ARCHS4 Predictions
Set type: genes associated with a disease
Resource: https://amp.pharm.mssm.edu/geneshot/

Genes (200):
ABCD1, ACAA1, ACSL1, ACSM5, AGPAT3, ALDH4A1, ANAPC2, ANXA11, AP5B1, AP5Z1, ARAP1, ARHGAP27, ARHGAP4, ARHGEF10L, ARHGEF11, ARHGEF18, ARHGEF2, ARL8A, ARSA, ATXN7L3, BCL3, C1QC, C1RL, C4A, C4B,
C8A, C8B, CAMTA2, CD68, CEBPB, CHMP4B, CLASRP, CLCN7, CLPTM1, CTDSP1, CTSZ, CYBA, CYP27A1, CYTH1, DBNL, DENND4B, DGKZ, DNM2, DPP7, EFHD2, EHBP1L1, EHD1, ELF4, ELL, EML3,
EPHX1, FBRS, FBXW5, FCGRT, FMNL1, FOSL2, FURIN, GAA, GAK, GNAI2, GNB2, GRAMD1A, GRINA, GRK2, GRN, H6PD, HCK, HELZ2, HLA-A, HLA-B, HLA-E, IKBKG, IL4R, INF2, IQSEC1,
ISY1-RAB43, ITIH1, ITIH4, KCNAB2, KCNQ1, KHNYN, KLF13, LAMP1, LAPTM5, LENG8, LGALS9, LILRB2, LRCH4, LRP10, MAN2B1, MAN2C1, MAP3K11, MAPK8IP3, MAPKAPK2, MAT1A, MED15, MGAT1, MINK1, MLLT6, MOB3C,
MVP, MYO9B, NADK, NAGLU, NAPA, NFKB2, NINJ1, NUCB1, OGFR, OSCAR, PARP10, PFKFB3, PIK3R5, PILRA, PIM3, PLEKHM2, PLEKHO2, PNPLA6, PPARD, PPM1M, PPP1R12C, PPP1R18, PPP1R9B, PPP6R1, PPP6R2,
PRKCD, PSAP, PTK2B, RAB35, RAB5C, RALGDS, RAPGEF1, RELB, REXO1, RHOG, RIN3, RNF19B, RNH1, RP5-966M1.6, RXRA, SBF1, SBNO2, SDF4, SECTM1, SH3BP1, SHFL, SIPA1, SIRPA, SLC15A3, SLC38A10,
SLC66A2, SLC8B1, SLCO2B1, SPI1, SQOR, STAT6, STK40, STXBP2, SUN2, TAOK2, TAP1, TBC1D2B, TCIRG1, TFE3, TFEB, TGFB1, TGOLN2, TICAM1, TLN1, TMBIM1, TMEM127, TMEM259, TNFAIP2, TNFRSF14, TNFRSF1A,
TNFRSF1B, TNFSF12, TNIP1, TNK2, TOLLIP, TOM1, TPCN1, TPP1, TRAPPC14, TRIM25, TSC22D4, TYK2, TYMP, UNC93B1, UPF1, USF2, VASP, WBP2, WDR81, WDTC1, ZC3H12A, ZMIZ2, ZNF710, ZNF865, ZSWIM8
